Organism: Homo sapiens
Source: Probes & Drugs

Targets (4):
- TSHR (thyroid stimulating hormone receptor): biochemical pActivity 4.5
- ALDH1A1 (aldehyde dehydrogenase 1 family member A1): biochemical pActivity 4.45
- LMNA (lamin A/C): biochemical pActivity 4.45
- ALOX15 (arachidonate 15-lipoxygenase): biochemical pActivity 4.5

Compound: WAY-645323
